Organism: Rattus norvegicus
Source: miEAA, miRWalk GO mature

microRNAs (1):
- rno-miR-144-3p

microRNA set: GO0046628 positive regulation of insulin receptor signaling pathway
